Transcription factor: HMG20B (high mobility group 20B)
Species: Homo sapiens
Database: ChEA3 tissue library, retina
Content: genes co-expressed with the factor in samples of this tissue

Co-expressed genes (300):
STX10, OGFR, CARD10, LENG9, SLC39A1, RHOG, APEX2, ACSF2, MRM1, CENPB, PACSIN3, MCAT, PPAN, DYNC2I2, EPHB4, TEKTIP1, GEMIN4, PLEKHF1, FPGS, QPCTL, BCAT2, BCL2L12, MFSD12, TTLL12, TLCD1,
MYC, PSMA7, IFRD2, PRPS2, MVB12A, TRABD, GMEB2, CYB5B, ZBTB45P2, UBL4A, PMPCA, MRPL36, PLEKHH3, PIM3, TMEM238, LRFN4, MRM3, ZG16B, TBC1D9B, GATA2, RGS19, TSPO, GMDS, UNC45A, TCFL5,
DECR2, HAUS7, GPX1, TST, MID1IP1, ZGPAT, NTMT1, GUSB, SCO2, HSD3B7, MCIDAS, DDX54, AGPAT2, TNFSF9, TMEM102, PDF, SIX5, ERGIC1, MRPS24, RAB34, GRWD1, MYO1E, ITPA, COLGALT1, TMEM250,
TPRA1, ECHS1, TMEM161A, CYFIP1, RCC1L, TWF2, RPL8, PES1, APRT, PRPF31, KRT8P47, DNPH1, LRRC45, BABAM1, RRP1, YAP1, PON2, HNRNPA1P33, HSD17B10, SEC13, ACAD9, UNC93B1, DUS2, ACADVL, COMMD5,
SLC35A2, PRR34, ARRDC2, RAB5IF, IMPA2, POLD1, ICAM3, POLD2, CTU2, TALDO1, C19orf33, DUSP9, NMRAL1, ANXA2R, NME2, SLX9, RITA1, ARFGAP1, SAC3D1, RPLP1, MYDGF, CD70, CIMAP1B, PHB1, CBR1,
TSEN34, SLC25A10, ID1, JUP, MCRIP2P1, COASY, GOLPH3, STK26, TSSK6, RPS2, CIB1, ASB9, APEH, WDR46, CITED4, RHOD, CDYL2, GLA, PKN3, TRADD, CTU1, RP11-810P12.1, CEBPB, KIF1C, DDX28,
HRCT1, GCHFR, PRRG2, NELFB, CHAD, PPP4C, EPS8L2, RP11-145E5.5, FTSJ1, ADISSP, HOXC10, CTB-50L17.10, AP5B1, ZNF668, MSLN, CCDC102A, PDCD6, ATAD3A, HSD17B1P1, ZNF282, SLC2A4RG, MPG, PKP3, EXOSC5, SIPA1,
IER5L, KCNN4, SLX1A, TRIP6, PHLDB3, EXOC3, EXOSC4, ELMO3, PIH1D1, MRPS34, SPR, HOXC13, CCDC61, PSMB8, P2RX5, GALK1, MBD3, RFXANK, FAM174C, WRAP53, SYDE1, CSNK1G2, MRPL37, KIF7, LAGE3,
TSPAN4, S100A13, SIRT6, RAB40C, KAZALD1, B9D2, FASTK, GFUS, AP1M2, CLPTM1L, WDR4, TEN1, OSBPL5, ZBTB7B, TRAF7, NCLN, SMARCD2, ARHGEF1, NAA10, PTGES, MAF1, LY6E, LY6K, POLDIP2, LAMTOR2,
MRI1, SLC16A3, RP1-169K13.3, ASF1B, NOL12, PRELID1, ADAT3, DAPK3, ELAC2, CPS1, RP11-680G24.4, PSMB10, FARSA, MRPL23, TRAF4, SERPINB6, GCDH, SLC25A39, SLC50A1, NAPRT, CYREN, BOP1, TOR4A, FOXL2, AVPI1,
HOXA6, SNRPA, MCRIP2, COL7A1, MRPL12, ZBTB45P1, C19orf48P, ST6GALNAC4, TUBGCP2, AXIN1, BORCS8-MEF2B, RP11-470B22.1, UBA52P6, HOXA10, RUVBL2, PSMG1, TLCD3A, PPP1R14B, ASL, TSR1, GIPC1, RPUSD1, IMP3, ARPC1B, SLC52A2,
SLC7A5P2, MRPS12, COA4, RPS6KA4, EBP, MYPN, MGAT4B, CTDP1, SIRT7, SENP3, CDKN2A, TYSND1, PLIN3, SLC8B1, PRSS21, EIF3B, MRPL14, ANKRD9, TKT, PPP1R35, PGAP2, MAGEB2, PSCA, ADRM1, VKORC1
